GOBP_CALCIUM_ION_TRANSMEMBRANE_TRANSPORT
Homo sapiens, MSigDB 2026.2.Hs, GO biological process

calcium ion transmembrane transport

Exact source: GO:0070588

Members (304):
CATSPER2, CACNA1F, GP9, FLNA, ANK2, MIR21, F2, ORAI3, IL13, GRIN2B, CCL19, APLNR, EDN1, RGS9, CXCL9, SLC24A2, SRI, UBASH3B, SLN, TMBIM4, SLC35G1, GP1BA, SUMO1, PPP3R1, LCK,
PRNP, MAIP1, NPPA, GPM6A, PLCB3, ATP2B4, TRPM8, KCNN4, PPP3R2, CATSPER4, GSTM2, PKD1L3, MIR328, FYN, GRM6, SLC24A1, OPRM1, PMPCB, GRIN2C, CAPN3, PKDREJ, ATP2B1, UBQLN1, STIM2, ITPR1,
CX3CL1, MS4A1, SLC8B1, CHERP, PTK2B, MICU3, HRC, SESTD1, GSTO1, TRPC5, CACNA2D3, TRPV2, P2RX2, TRPC4, ORAI1, DRD1, ATP2C2, F2R, LETM1, TMBIM1, NCS1, P2RX7, CACNG7, NOS1AP, CACNB4,
TRPM3, AKAP5, HSPA9, UBR3, P2RX4, KCNK16, GHITM, ATP2A3, ATP2A1, CACNA1C, ITGAV, GRINA, ATP1B1, ITGB3, TMC2, ERO1A, DRD2, HTR2C, CACNA1E, SEC61A1, MIR208A, SLC8A1, FAIM2, TRPV5, XCL1,
CACNA1B, MIR200C, PDE4D, TRPV3, PLCL2, TMEM38B, CACHD1, CACNG6, MICU2, VDAC1, P2RX6, GRM7, CACNG1, TRDN, JPH2, ATP2A2, CACNG5, PLA2G1B, PLCH1, BIN1, ATP2B2, CD19, HTR2A, CACNG8, CACNB3,
TMCO1, CACNA1G, FKBP1C, LYN, PPP3CA, FMR1, UCP2, SLC8A3, CALM2, P2RX3, MICU1, CXCL11, CACNA2D1, NALCN, CAV1, PLCG1, PDPK1, FASLG, GRIN2D, ANO9, PKD1L1, CCL3, MIR208B, SELENON, CALHM1,
NTSR1, AFG3L2, CBARP, PLCB1, TRPM1, TRPV1, PKD2L2, EPO, F2RL3, TRPC4AP, RYR3, GP5, TRPA1, CACNA1H, MCUR1, CACNA1D, TRPM5, CALM1, SPG7, TMEM65, PSEN2, PKD1L2, NOL3, PLCL1, THY1,
TRPV4, TRPM7, PKD1, SLC30A1, GPR35, NOS1, PKD2L1, PLCE1, PANX3, RYR2, PLCB2, TRPM2, CCR5, CASQ2, CALML3, IBTK, SLC25A23, ITPR3, NPSR1, CACNA2D4, ANO6, BDKRB1, CUL5, TMEM37, SLC24A5,
YWHAE, GRIN1, SCN11A, TPCN2, SLC8A2, CASQ1, CD4, PLN, PLCH2, TRPC1, JPH3, EDNRB, MCOLN2, SLC24A3, CALM3, CACNB2, P2RX1, TRPC6, P2RY6, PRKACA, DIAPH1, MCUB, DMD, LETM2, RYR1,
TRPM6, PML, MCOLN3, FGF2, PLCB4, PANX1, ATP2B3, CACNG2, MIR1-1, MIR93, CLIC2, GP1BB, TGFB1, DHRS7C, TLR9, ATP1A2, TMBIM6, PPP3CB, G6PD, CACNG4, PPP3CC, JPH1, CRHR1, GPER1, DDIT3,
CXCL10, CACNA1A, TOR2A, JPH4, CALCA, AKAP6, MIR133A1, CATSPER1, MIR499A, CHRNA7, CCL21, TMEM165, WNT3A, TRPM4, CCR7, LACRT, GRIN3B, SLC24A4, TRPC3, CXCR3, GAS6, P2RX5, GRIN2A, PSEN1, ADCYAP1R1,
FKBP1B, CACNG3, TMEM38A, CACNA1I, FKBP1A, CAMK2D, CACNB1, MCOLN1, TRPV6, TMC1, ITPR2, PDE4B, SNCA, ORAI2, HTR2B, CEMIP, EDNRA, CACNA2D2, PKD2, PLCG2, ATP2C1, TRPC7, PTPRC, SMDT1, GRIN3A,
CATSPER3, MCU, ASPH, CACNA1S
